Organism: Escherichia coli K-12
Source: Gene Ontology annotations
Aspect: biological process
Evidence codes: IDA direct assay; IEP expression pattern

Genes annotated directly (1):
- cyuA: acts upstream of or within, IDA PMID:27435271; IEP PMID:27435271; IEP PMID:28488255

GO term: response to L-cysteine
Any process that results in a change in state or activity of a cell or an organism (in terms of movement, secretion, enzyme production, gene expression, etc.) as a result of a L-cysteine stimulus.
Identifier: GO:1901367
Parent terms: is a response to amino acid; is a response to nitrogen compound; is a response to oxygen-containing compound
